Human papillomavirus 29: curated Gene Ontology annotations
Source: UniProt-GOA
Evidence codes: ISS sequence or structural similarity

host cell cytoplasm (cellular component, GO:0030430)
- E4 (Protein E4): located in, ISS

host cell nucleus (cellular component, GO:0042025)
- P0DKA3 (Protein E8^E2C): located in, ISS
- E4: located in, ISS
